Organism: Homo sapiens
Source: miEAA, miRTarBase mature

microRNAs (15):
hsa-miR-16-5p, hsa-miR-4433b-3p, hsa-miR-192-3p, hsa-miR-6760-5p, hsa-miR-4434, hsa-miR-6892-5p, hsa-miR-5703, hsa-miR-504-3p, hsa-miR-450a-5p, hsa-miR-4516, hsa-miR-148b-3p, hsa-miR-6770-5p, hsa-miR-4475, hsa-miR-6878-5p, hsa-miR-1909-5p

microRNA set: FBXW11
